Disease: Carey-Fineman-Ziter syndrome
Species: Homo sapiens
Database: Alliance of Genome Resources disease annotations
Description: A syndrome characterized by hypotonia, Moebius sequence (bilateral congenital facial palsy with impairment of ocular abduction), Pierre Robin complex (micrognathia, glossoptosis, and high-arched or cleft palate), delayed motor milestones, and failure to thrive.
Identifier: DOID:0080194
Synonyms: Congenital nonprogressive myopathy with Moebius and Robin sequence; congenital nonprogressive myopathy with Moebius and Robin sequences; congenital nonprogressive myopathy with Moebius sequence and Robin sequence; Moebius sequence, Robin complex, and hypotonia
Parent terms: is a muscular disease; is a Moebius syndrome; is a Weissenbacher-Zweymuller syndrome
Child terms with annotated genes: Carey-Fineman-Ziter syndrome 1 (1); Carey-Fineman-Ziter syndrome 2 (1)
Evidence codes: IEA electronic annotation

Associated genes (1):
- MYMK (myomaker, myoblast fusion factor): implicated via orthology, IEA based on mymk (Dre)

Further genes annotated to more specific terms (1):
MYMX
